Organism: Homo sapiens
Source: Enrichr library Rare Diseases AutoRIF ARCHS4 Predictions
Set type: genes associated with a disease
Resource: https://amp.pharm.mssm.edu/geneshot/

Genes (200):
PRODH2 HGD OGDH CYP2E1 ACSS2 SLC22A7 LDHD UGT1A4 ACY1 APOF ACOT12 ADH4 AGXT2 TMEM37 F9 HNF4A F11 SHMT1 HSDL2 PLGLB2 APOC4-APOC2 HGFAC HYAL1 C8B BAAT
ALDH4A1 HP PHYH AKR1C4 HRG PC C9 F12 PROC ASGR1 HAO2 APOC3 MTARC2 A1CF CYP2D6 AADAC SEPHS2 CYP4F2 AOX1 ADH1A GPT CYP4A11 MBL2 ASGR2 NR1I2
APOA5 ACSM5 ACO1 F5 SELENOP GLYAT C3P1 MST1 SERPINA4 RETSAT FTCD PLG C4A C5 FGB OTC MTND4P20 FMO5 CYP2C8 UGT2B7 CFI SERPINF2 CLUH KHK UGT2B10
ANG ITIH1 ADH1B ANGPTL3 ABCG5 AFM F2 PLA2G12B STBD1 NR1H4 ITIH3 SLC22A1 NAT2 PAH ABCB4 ALB ITIH2 ABCG8 SEC16B APCS FMO3 SUCLG2 PCYT2 HPR ACOX2
POR CMBL CFHR5 UGT1A3 HAO1 CYP2J2 ABCB11 CYP8B1 UGT2B4 AGT CPB2 APOC2 SERPINC1 SERPINA5 MAT1A PON1 EHHADH SLCO1B1 HJV GJB1 CYP27A1 PIPOX SERPINA1 CFHR3 RP4-608O15.3
ALDH1L1 GYS2 ACSM2B CYP2C9 CFHR2 SLC25A47 AMBP UGT1A9 HADHB SAA4 C4B AGXT CYP4A22 KNG1 HPX F7 ASL MLXIPL TFR2 TF TMPRSS6 GLYCTK F13B APOC1 ACOX1
PCK2 CFHR4 C4BPA ITIH4 DPYS PGM1 CERS2 SERPIND1 TDO2 SLC38A3 PCK1 HSD17B6 ORM1 APOH ACSL1 ARG1 ENTPD5 CYP2C18 TMT1A UROC1 VTN C6 HPD SLC2A2 SLC39A14
GLUD1 RBP4 C8A SERPINA7 ADH1C TST BHMT2 CFB ESRRA C3 FGG C2 ADH6 RP5-966M1.6 FGL1 PFKFB1 G6PC1 HPN EPHX1 INHBC ORM2 FGA MAOB CYP2A6 SLC28A1

Set: Pyruvate dehydrogenase deficiency
